GO term: spermatoproteasome complex
Species: Xenopus laevis
Database: Gene Ontology annotations
Description: A proteasome specifically found in mammalian testis. Contains the proteasome activator PA200 in the regulatory particle, and beta1i, beta2i, beta5i and/or alpha4s in the core (20S) subunit. Beta1i, beta2i and beta5i are inducible catalytic subunits, closely related to beta1, beta2 and beta5. Alpha4s is a sperm-specific 20S subunit, but unlike other alternative 20S subunits alpha4s lies in the outer alpha-ring and lacks catalytic activity.
Identifier: GO:1990111
Parent terms: is a proteasome complex
Aspect: cellular component
Evidence codes: ISS sequence or structural similarity

Genes annotated directly (1):
- psme4.L (proteasome activator subunit 4 L homeolog): part of, ISS
